RUFY2
Homo sapiens, miEAA, NPInter precursor

microRNAs (6):
hsa-mir-194-2 hsa-mir-32 hsa-mir-411 hsa-mir-196a-2 hsa-mir-320a hsa-mir-98
